Abnormality of the mitochondrion
Homo sapiens, DisGeNET, all sources

UMLS: C4023042
Class: Anatomical Abnormality

Score 0.1 to 0.3 (10):
SLC25A4, TYMP, KCNJ10, SLC25A3, POLG, PEX5, GNE, POLG2, RRM2B, TWNK
